HOXC4 (homeobox C4)
Homo sapiens, ChEA3 tissue library, ovary

Content: genes co-expressed with the factor in samples of this tissue

Co-expressed genes (300):
ABCD1P4, GS1-388B5.4, RP11-475I24.7, RP11-497J7.2, RP11-96L14.8, IPPKP1, OR4K3, RP11-349A22.2, OR8A2P, DNM1P30, NEU2, RP1-20N18.4, RPS4XP4, RP11-528A10.1, PSMC1P6, RP11-261C10.7, SPMIP9, RABEPKP1, OR11Q1P, MTCYBP11, PES1P1, MTCO1P54, RP11-440I14.4, KCNK16, AC079781.8,
AC017104.4, OR5L1, RP11-640N20.6, RP4-614C10.5, OR6N1, RP11-545A16.3, ABC7-481722F1.1, LMAN1L, KRT19P3, RP11-74E24.2, RP11-12M9.3, OPN1MW, PPP1R26P4, SLC25A1P3, RBPMS2P1, ANKRD54P1, CHRNA3, ASS1P4, EIF4BP8, DUX4L34, ARL2BPP3, FKBP4P7, CACNG2, IGSF21, RCC2P5,
RP11-529H20.3, LRIT2, RP11-298C3.2, RP11-30M20.1, BNIP3P20, IGKV1D-12, H2BC16P, RP11-1166P10.6, AC125238.3, PABPC1P13, ERICH4, HSDL1, RP11-167N4.5, NACA2, ACP7, TUBBP6, RP11-356O24.1, CTD-2550O8.7, RP11-434I12.5, AC020983.5, PCGF6, RP5-988G15.1, AC004899.3, RP11-402P6.9, TSGA10IP,
TMEM74B, PSAT1P4, TPT1P12, RPL19P20, ARHGAP36, CEACAMP11, FAM186B, HAND2, ADH5P3, MICOS10-NBL1, RP11-109P14.2, PLN, GRIN1, RPL26P19, BRINP1, AMZ2P1, FAM222A, TSPY5P, RP11-292B8.2, MRPL9P1, MAPK8IP2, UBE2QL1, MAPK14, OR1F12P, FCER2,
CTRB2, RP11-345J4.3, AC000077.2, RP11-820K3.2, RP11-552J9.14, PROKR1, UNGP3, RP11-638L3.4, TPRN, CD300LG, AC068491.3, IL40, GS1-590J6.2, HSFX2, LARP1BP2, FTLP10, TRGV9, FAM234A, OR4A21P, RPGR, ZBTB4, RPL7P22, AC090283.3, PPP6R1, POLR2J4,
NARS1P2, OR8B3, RAB5B, DLGAP4, EIF4A2P5, PKD2, RP4-791K14.2, CH17-125A10.1, NANOGP7, KLK2, TMBIM7P, ZKSCAN7, FAM24A, RP11-76E16.2, HSPB9, LPAR5, RP11-542C16.2, PRSS40A, NLK, TAAR8, AC064836.3, AUH, ALG1L2, HOXC6, TRIM56,
RBM8B, RP11-347C12.3, RAB15, ST8SIA3, C5AR2, PRAMENP, DNAAF6, LTO1, NOTO, DDX3P3, ST3GAL1P1, BRD7P6, AC136289.1, OR9G9, PPARGC1B, RPL5P1, CDH26, RP11-402L1.12, PRR9, CTB-60B18.23, SLC25A44, RP11-128B16.5, EPHA6, ZGPAT, DAGLA,
AC002985.3, YBX1P4, RNF113B, CNPY4, RP11-164C12.1, SYBU, RP11-56P9.10, SHH, RP11-390K5.1, ZNF677, RP3-382I10.3, CDCP2, PRUNE1P1, REG4, RP11-10D7.5, RP3-359N14.1, RLN1, INKA2, CRX, RP11-86K22.1, ARID5A, RP11-644F5.15, CTA-351J1.1, RP11-56P9.8, RP11-214N16.2,
CERKL, RP11-434D2.9, FMN1, PPFIBP2, CCL15, TMIE, FOXA1, TRIM26, COMMD5, ALOXE3, HSPA8P5, RP11-54D18.2, RP11-81A22.5, CH17-60O17.7, RP11-798K23.3, CAPN15, SOST, HRH2, CCNB3P1, IGKV2OR22-4, NMUR1, OR4F16, OR4F29, TIGD3, HEXIM1,
TNR, LYPLA2P2, GARIN5A, RAD54L2, IGSF1, LHX5, HEYL, RP11-73M18.11, C22orf15, RPL34P26, APLN, ABC7-42418200C9.1, ETV7, A4GALT, METRNL, FRMD3, KRT18P16, IQSEC3, AGAP13P, BLACE, CTD-2542C24.2, CA8, CAMK2B, AP1B1, RP11-475I24.9,
MEF2A, RNFT2, ZSWIM7, RWDD4P1, ABCG4, LEMD3, PGGT1BP1, FOXD4L6, CHD3, ZNF485, AL353662.1, E2F1, R3HCC1, IQCE, UPK2, ARMC3, AC068044.1, RP11-566K19.9, AC213203.1, SETDB1, SALL4P2, MTND3P2, HNRNPA1P62, EBPL, KRT80,
SUPT16HP1, RP11-561C5.4, CTD-2272G21.2, CUL1P1, TCEA1P3, TMEM191B, INSRR, CEACAM19, GP2, FAM74A4, WDR31, RP13-88F20.1, SVOP, MGC2752, TRIM61, PLA2G7, CCDC184, AC118758.1, BEND3P3, HMGB3P15, PLA2G12AP1, PPIAP13, MAP3K11, ELAVL3, FAM163A
